paraxial mesoderm development
Danio rerio, ZFIN single-gene phenotypes, by affected structure or process

The process whose specific outcome is the progression of the paraxial mesoderm over time, from its formation to the mature structure. The paraxial mesoderm is the mesoderm located bilaterally adjacent to the notochord and neural tube.

Identifier: GO:0048339
Parent terms: is a mesoderm development; is a mesenchyme development
Child terms with annotated genes: paraxial mesoderm morphogenesis (4)
Aspect: biological process

Genes whose perturbation gives this phenotype (1):
- aldh1a2 (aldehyde dehydrogenase 1 family, member A2): (decreased process quality) aldh1a2<i26/i26> ZDB-PUB-011002-4; (decreased process quality) WT + MO1-aldh1a2 + MO2-aldh1a2 ZDB-PUB-011002-4; (process quality) aldh1a2<i26/i26> ZDB-PUB-011002-4

Further genes annotated to more specific terms (4):
vsx1 msgn1 snai1a def6a
